Organism: Homo sapiens
Source: Enrichr library Jensen TISSUES (part 4 of 6)
Set type: genes or proteins expressed in a tissue or cell type
Resource: http://tissues.jensenlab.org/

Genes, continued:
IFT22, HYDIN, CHIT1, SMOC1, MS4A7, SCN1A, I3L0H9, PDE4B, TAF7, OR10AD1, TG, APOA4, PGAM2, ZNF610, GSS, DPEP2, ZNF146, TPX2, NUDT18, RASGRP2, CAPN12, MYADM, RARG, TSPYL4, NIPA1,
TMEM117, VDR, SLC71A3P, CGB2, MXRA8, TM4SF1, CNTF, NEDD9, NUP50, PTGIR, RGPD8, DOCK9, ARG2, RABL3, CAPN11, DMC1, GPR137B, TAF1D, COL6A6, VRK1, C5AR2, WDR47, CHIC1, LOC100652824, SEC23B,
FBXO43, MITF, GAB1, CRIPAK, DCN, EPHA2, FAM151B, ATP13A1, MAP4K5, ZBBX, TRMT5, KLF6, CRIM1, GCNA, PPP1R8, SWT1, LRP2BP, ADD2, CHAF1A, ZPR1, LAMB2, RLN2, TRPT1, PNRC2, CYRIA,
EXOSC10, KIAA0930, INTS15, IFNLR1, CFL1, VASP, NAPB, CCL3L1, TFCP2, UVSSA, SAP30BP, RPS6KA2, PDE10A, KDM4A, SLC25A18, LTB4R, THTPA, SRL, NCCRP1, SPESP1, EIF3A, GPR84, CGGBP1, KAT14, FAM13A,
CLMP, CCDC38, TAS2R19, SCFD2, CNKSR2, ENTPD1, ZNF559, AS3MT, ALDH1A3, GGACT, AMIGO3, RRAGA, S100A13, ZNF354C, TAX1BP3, MAST4, C1QTNF4, PLXNB3, FPR1, NFATC2, FARP1, CDO1, ZNF471, FXR1, CLTC,
H2AC4, ZNF446, PLSCR5, WDR93, MAB21L1, VMA22, STX12, PCSK5, LIAT1, ANXA11, PAFAH2, NR0B1, USP25, N4BP3, C10orf90, FRMD4A, MYOCD, UBE3B, EVPLL, INA, TRIM62, LARS2, HEATR4, PODXL2, IGDCC4,
NAT14, LOC728741, TBC1D22A, SLC16A2, QRICH1, S100P, FYB2, GJC3, PRTFDC1, LMO4, GNAI2, WNT8A, XPO6, TEX101, CAMK2D, SDHB, METAP2, KIFC2, NAP1L2, TMEM86B, AFAP1L1, SIGLEC7, IRF2BPL, SH3BP2, SSH3,
HCN4, PIGR, SLC49A4, CLEC2B, KRT31, JADE3, COMMD7, TNN, SHCBP1L, ARHGEF5, ZDHHC7, ZNF611, NDUFB2, CCNJ, RASL10B, BLACE, YAE1, H3C3, LRIG2, KCNC2, DNAH7, ATXN3L, NRK, SLC5A9, DNAJC14,
BTBD1, GOT1L1, ZNF793, GABRE, POLR1G, TESMIN, BASP1, BRIX1, FCHSD2, PRKAA2, ATG13, CLDN20, APCDD1L, PCLO, ATF7IP2, UCN3, NEK9, FSTL3, PROZ, ZNRD2, RASSF2, TMPRSS4, CEBPD, GGA3, COPS7A,
RNF103, CPEB3, CDC27, RHOF, PRDM14, PPTC7, TJAP1, TAB2, IGLL1, KDM5D, GALNT13, PNMA8B, CALHM1, PIKFYVE, MIDN, DKC1, KIF27, NOVA1, GDF6, F13A1, LXN, FMNL1, AP3S2, ADA2, RAB5IF,
GRPEL2, FRZB, CRYZ, TMED5, GK5, LAMTOR3, TRABD, PCF11, CTRB2, SUB1, CKM, RTRAF, CNIH1, SPTBN5, PRIMA1, CCR10, FARSA, PHC2, IGSF9B, BICRAL, IPO5, ITGA1, MAGEA1, EFTUD2, PCDHB7,
ATP2B4, RASAL1, GNA14, SGO2, NAT8, TMEM38B, DMAC2L, FLNC, HDAC4, NNMT, PRKAB1, ITPR1, CCDC144NL, EXOG, GTF2E1, GTPBP8, DFFB, CBS, DNMT3A, LOXL1, BFAR, S100PBP, SLC4A1AP, NOC3L, NIFK,
GABRG3, TMEM59, MRPL33, SPATA2L, CCZ1, ATF1, AIFM2, XRN1, PLIN4, OR10Z1, CFAP43, PLEKHB1, FRY, REM1, ANKRD34C, CRYBA1, EXT2, TERB2, SCUBE3, KATNBL1, IFIH1, SPHKAP, RAC3, KCNMA1, PRKG2,
MPZL3, EXOSC4, POFUT3, FAM186B, BRMS1, COL1A1, NUDCD3, C4BPA, POFUT4, BAG1, LRRTM3, HSPA4, TMX4, DDX39A, HYOU1, MAPK1, EPHA3, ARFRP1, HYAL2, GFI1, HS3ST5, BCAN, SLC39A8, IDH1, ASCL3,
NCAPD2, PLD5, DGKH, SRP68, JPH2, JMY, TIMM8B, PTCH1, H2AC25, SLC12A2, TEPSIN, DOLK, MRPL49, B3GNT9, POSTN, PLEKHG2, CRIPT, WNT9A, PLEKHA8, TRRAP, CHAC2, COX5A, ACBD7, SP8, PPP1R9A,
C2orf15, SNRPB, C2orf76, TNS1, ZFAND2B, ENO4, PRR4, PRR5L, TEX30, CT47B1, APLP1, CLIP2, CBY1, NDUFS6, TTC24, MDH1, ASPH, SNW1, TTC27, ARHGAP32, LIMS2, LCMT1, TADA2B, ARF6, DNAJC4,
SCAND3, NAP1L1, GPR150, TMEM139, BCL9L, RAB27A, CEP83, CLUL1, FAM120A, THOC1, MEA1, DNAAF9, ELOVL3, JARID2, RAB5A, MMP3, SELENBP1, OBI1, PROCR, DENND4B, PGS1, ST7-OT4, ULK3, NMNAT3, ADM,
TTC9B, COL4A3, STRN3, UTP3, LGALS3, ISY1, CA7, SLAIN1, MSMP, HESX1, TRIM49C, PRDX4, HSD17B12, TMEM65, ACP3, NUP85, BBS7, CCDC15, ERG, ZNF12, TUBG1, FBXO42, SCGB2B2, TUBA3D, SETMAR,
ADGB, CSNK2A1, RGS9, CAMKK2, DUSP1, NRF1, UCK2, RBM48, MAEA, KLHDC1, LSM2, SCUBE2, ADAM23, HAUS3, TOP1, CMTR1, BNIP3, VCPIP1, CLIC1, HACD1, EMP3, ANKRD46, SPANXN4, FAM199X, NDC1,
C1orf74, FNDC5, SRR, TOX3, WDFY1, KPNA2, SMARCD2, AKR1C4, TNNI3, CCL26, SNX14, SURF2, ACYP2, OOEP, CCDC117, FNIP2, PLA2G6, MS4A10, CDHR2, SON, PSMD5, PAICS, SLC39A14, RAB10, SNX30,
ERICH3, CAB39, SNX24, PRH2, PPM1G, RIMKLA, RBMX, ZNF800, ABCA13, XTBD1, HEPHL1, CHCHD6, ZNF532, MSS51, RIMS1, A1BG, CCDC106, SLC30A5, D6RB28, GCAT, MAGEB16, STYXL1, SEL1L, H2BC13, CFH,
NSUN5, KLHL27, SRP54, EIF2B2, CCDC122, UPF2, SNED1, ZMAT5, FMN2, IL10RB, ARHGAP22, BIRC7, CYP26C1, CHEK1, PUS7L, TAC1, CPNE6, NRG2, CAPRIN1, TOX, CAPN6, PHAX, HIGD1C, MRTO4, AGBL2,
MAX, DIS3L, ULBP1, ERCC2, IQCE, TRMT9B, MCAM, TES, MKRN2, PPIL6, CIRSR, EIF3D, GUCY2D, CACNA2D3, CLIC2, LDHD, LOC389603, ABCB5, FCMR, CREBZF, UNC119B, SPINT1, GAPVD1, ADGRE3, LANCL1,
BEST1, SDHD, VAV2, VPS33B, PITPNM2, SP1, TMEM230, PPP1R2, MTRF1, DGAT2, ST3GAL1, PROC, OLIG3, KDM2B, RHPN1, TRHR, DHRS1, ANKRD40, ITGA9, XPNPEP1, PODXL, STAG2, IGFBP3, GJA4, FBXL19,
LZTS3, RAVER2, ZNF566, TSPAN31, TMEM80, MRO, CALN1, SERTAD4, RSKR, SLC66A1LP, NIPSNAP3A, LEFTY1, DVL1, TGM1, UQCC2, NES, FHL3, DMRT2, GJB1, PHACTR2, ATPAF1, UCN, LMO7, TOX4, DEFB114,
SDHAF4, CMC2, ZNF285, SUMF2, H2BC11, ITFG2, PCDH18, UAP1L1, CD226, TOE1, TRIM29, BCL10, RGS3, ZNF683, SUCO, TMOD1, GMPR2, ETFRF1, SKP1, AHNAK2, MON2, ANXA4, SEC61A1, CSMD1, MORF4L2,
DDI2, USF2, FCGR2A, TMEM218, NYAP1, FAM171B, PTPN18, MTNAP1, SLC35E3, PPRC1, ZNF789, RORC, FYTTD1, SIGLEC5, MCMBP, SEPTIN9, MAGOHB, MECP2, DRC8, RASIP1, BEND3, COPS2, ACADL, PTPRJ, TBC1D13,
SLFN12, LRFN2, AAK1, EIF4EBP2, ZMYM4, AKNAD1, SLCO4A1, IRF3, TSC22D1, RPL14, RIPK1, DUOXA1, PDAP1, S100G, DAXX, NCKAP1L, MVK, IGFBP4, ANGPT1, HPD, TM4SF19, RBSN, SUV39H1, H2AC1, PRKACA,
DCDC2B, MPND, SPNS3, KITLG, SLC27A5, ARF1, HEBP2, SMC6, VCP, COIL, ATXN1L, ZDHHC12, KIFC3, LY6H, TEX14, MICOS10, SPOCK2, E9PE83, FUT8, CLASP2, EIF4A1, ADORA3, TCERG1, TMPRSS11D, KRABD4,
ZNF254, RBMXL3, SPIN2A, ACTR1B, ALDH3B2, NUBPL, DAZAP1, USP17L13, NCBP2, ZNF780B, EXOSC5, NPIPB3, OSBPL10, FLT3LG, NUP54, FBLN7, AASS, ZNF514, FAM8A1, MID1IP1, CMTM4, SCGB1D4, PPP4R3A, GNMT, RNF208,
BPGM, PPDPF, NUDT5, JADE2, ZMYM3, LINC03124, TCF7L1, CMC4, PPP1R13L, ZFP37, NDUFV2, IKBKE-AS1, GGNBP1, ERP44, CPVL, NDUFAF1, JOSD2, NUS1, CENPQ, MTFR1, PRMT2IP, SHOX, RABGAP1, CLCC1, KRTAP15-1,
PGP, ACTN2, TFF3, TYK2, CENPC, HMGN1, GOLGA4, ZNF804A, PRPF38B, STRN, LINC02693, RAI14, SPIRE2, MRPL15, PRTN3, ZCWPW1, OSGEPL1, TAS2R46, TEX55, RAB8A, TMEM140, TFAP4, B3GNT5, CDK2, CORO1C,
STAC, ZDHHC1, CERS2, EIF2B3, PNMA2, SF3A1, ING4, CPSF4, HOXB3, RAP1GAP, SAMSN1, ACTL9, TBX5, ST8SIA6, UBL7, PALD1, MYO7A, CETN1, MAN1B1, DBNL, MGAT5B, NAALAD2, ORC1, APH1B, SLC6A17,
POU2AF1, LRRC46, ZBTB49, MRPS11, GSX1, TMEM256, JAML, BOD1, MPP7, KPNB1, ALDH7A1, GARIN1A, CTNNBL1, KCTD12, EFCAB8, RPL3L, TK1, DCLRE1C, MYH11, FOSL2, GLT8D2, LEF1, ZNF383, OR1D2, MTAP,
PGK2, LMO2, ZC3H8, BRCC3, SRRD, DHRS4, TXNL4A, ADAM8, GTF2E2, ECT2, INSR, FECH, SLC25A33, GLS2, H3BQZ7, TPCN2, PPAN-P2RY11, USP17L28, INTS8, CCNC, KIF18B, TEKT4, ZNF223, MXI1, MARK2,
KATNAL2, NEUROD4, LTV1, SAMM50, ABCF3, GATA5, TEX36, SP7, BACE2, FTSJ1, IL27, E7EMT2, ZNF827, GUF1, FAM149A, ADGRE5, PDE4DIP, SPDYE6, TRIM11, RPL7, 61E3, ANXA6, WDR91, LRSAM1, PRAG1,
NUP43, SLC22A2, SIRPD, GRB14, PTPRT, CATSPERG, ZNF320, BYSL, ZNF358, EYS, HUWE1, TROAP, PIGW, RFX8, AOC2, HS6ST3, CDK2AP2, ALG8, PPIL1, RAB11A, C2CD2, CXCR4, TLK2, LYRM9, MBIP,
CDK14, TSNAX, NECAB3, FGD6, CDCA4, ZSWIM7, IL23R, AHSA1, CSF2RA, CDC25B, MAPK12, GATA1, LRRC37B, CDK12, PCDH17, FERMT3, Q8NAT4, SH3BGRL, REEP1, SNX29, RABAC1, SMURF2, CFAP91, CCRL2, CRK,
LRATD1, ZFPL1, WDR4, PRUNE2, DNAJB9, HPCAL1, ADIG, FANCC, SH3BGR, TFPT, MARCHF1, PHF11, TUFM, PKIB, IL17RC, MASP1, DNAJC9, DCAF10, KCTD4, A6NFM0, KIF5C, HOXB6, CSF3, CENPS-CORT, DZIP3,
BGN, FAM187B, RESP18, PRPF38A, MICALL2, TRIM71, STX18, SLC4A4, FAM32A, LPAR6, BRI3, EMC7, LAPTM4A, SUSD2, RTN4R, ECSIT, MACROH2A2, MYOD1, ELAC1, CNIH3, POU2F1, GALNS, ACTR3C, RPP14, UBE2D2,
ENTPD8, KDF1, GPAT3, MRPL21, WDR82, PTGFRN, ARL2BP, SPC25, DMXL1, PDX1, CASC3, GUCY2F, PPAT, CCDC102B, C8A, ESCO2, CASD1, SERINC3, ZNF217, RPS4Y2, DNAJC25, SH2D4B, CYP19A1, WASHC3, ACKR4,
PDIA6, MATN4, ZCCHC7, CCDC184, BMAL1, VTCN1, CNTLN, GTF2A2, ANKRD30B, LRBA, H2BC4, SIGLEC9, ATP5IF1, DTX4, TMEM131L, MXRA5, SPANXA2, NR1H4, CCT8, STARD5, RNF146, ZNF622, ERH, BAG5, ZNF677,
FEM1C, ANO8, ZNF773, ZNF329, C17orf75, ZNF266, SPOCK1, TMEM98, KLC3, ICAM5, CEP104, SUGCT, KLF9, ACP7, LRRC28, MT-ATP8, STMN4, RPA4, RSPH6A, RBMY1F, ASPA, DNAJA2, RABL2B, CAV2, FAM221A,
SUN3, CPNE1, LITAF, TMEM14EP, RBM27, SPCS2, RBP4, LGALS8, TRPM5, GRINA, ZC3H10, POLRMT, C3orf38, ATP2B1, RPL13A, TIGD3, CRY2, PRKAR2A, GPC3, GINS2, TAS2R1, GJD4, PLK4, MYL6B, RABEP1,
SULF2, H1-3, AGT, IFRD1, LYZL4, RAP2A, ESYT1, XK, TAF5, SH2B1, FAM227A, SHC4, SSR4, BRIP1, DNAAF11, SLC17A6, SANBR, BCO2, ACSF2, PAQR4, IDUA, ING3, NANOS1, ECEL1, NELFE,
CFAP300, SSTR4, PTS, ARHGEF38, NNAT, SPRR2G, CARHSP1, HAPLN4, GMPPB, SPIN4, IGSF23, NEUROD6, TPGS2, CAVIN1, PPFIBP2, RRAS2, OTC, SGSM2, KRT13, LINC01560, ZNF595, WBP2, CCDC88A, TESC, TATDN2,
CGRRF1, WFDC5, PIGV, MAN1C1, OBSCN, MT-ATP6, THAP6, HOXA11, DNALI1, SLC4A7, CAPN8, PTPRCAP, RPL37, CKMT1A, PISD, TTC33, TOMM7, SAFB2, GAR1, SUCLG1, KLHL13, CYP1B1, PLEKHF1, PTGDS, RHBDF2,
GJA5, DMD, TXNIP, ATAD2B, SORCS3, PPIC, USP33, ZNF74, DDN, EPOR, HOMER1, TCF7L2, BCR, NCBP1, HMX3, TMEM88, NUDT16L1, ATP8A2, TRPV5, DNAL1, ANKRD54, CADM3, ADCK5, REPIN1, THUMPD1,
ETS1, TWNK, ZNF556, ZNF331, ATP9A, RRP9, CUL1, MMP11, SMC5, SPACA3, STAT3, NFAT5, SOWAHA, NSA2, BAK1, ZNF236, EMC3, OXER1, RCN3, CYSLTR1, FAM120AOS, RAMP2, KLC1, C1orf141, TMEM35B,
TUBGCP3, XKR6, CYP4F12, SMIM2, ADCY9, SMAP2, FRMPD2, RUFY2, EMILIN2, ELOVL4, AKR1A1, SMYD5, PHKG2, DUSP12, C1QTNF1, SNX33, CSRNP1, TBC1D16, CFHR2, SLC41A3, BID, PNISR, TMED10, LY86, AIFM1,
AREG, GATD3, TMEM17, PRR14, POLR1A, ZFP91, SOWAHB, PARM1, ADAMTS7, GOLGA5, MBOAT2, CCDC63, VCY1B, PJA1, MZT2B, H4C5, SCN3A, SGSH, WDR24, LAMA3, ZNF528, PEX19, CDC50A, ACOT6, TARS2,
TRIM41, EID2B, FBXO31, LACTB2, RUVBL2, LRRC3B, CYB561A3, WDR36, MAPK15, LAIR2, ART4, USP17L26, ARHGAP42, COL6A2, GBX2, KLHL28, AK5, SELENOF, ZNF862, CAPN15, MS4A14, NOLC1, UBE3A, ITGB1, HOXB5,
NID1, SLC6A9, THRAP3, IDO1, DUS4L, FHL5, RHOC, EYA3, CALCOCO2, TBC1D24, RIOK1, GOLGA8N, SGMS2, DNAJC12, SEMA4A, NTF4, OXLD1, SNX12, STEAP2, PHLDB3, FIBIN, FAM53A, MDM2, REEP6, NAPSA,
CDC14A, TBC1D10B, STRADB, DDX56, BNIP2, CEACAM1, HNRNPA0, PHACTR4, ATP6V0A1, DYRK2, ACACA, HS1BP3, CTSK, KHDC4, PLAGL1, PSMD11, ADGRA2, RDH10, ITGB3, GAB3, CMPK1, COLQ, PHETA1, LRP2, ALPK3,
TPD52, MUL1, UBE2J1, NAA38, ELP2, MAPK11, ZMAT2, ALDH16A1, GTF2H2C, OXA1L, TMX2, ZNF763, PYURF, KRT84, LMBRD1, HLA-C, GPR143, FHL1, VN1R1, MYEOV, CKS1B, MINAR1, THAP11, RUNX1T1, EIF4G2,
PAPPA, ABHD2, POLR3H, TMEM169, ZFX, AKR1B15, ZNF592, CORO2A, CWC27, PMS2, ZNF99, RPN1, GPAT2, YAP1, SGIP1, ACER2, RTF2, CCL5, EFEMP2, GRXCR1, SLC39A3, A-575C2, CIDEB, ZNF479, DTX3,
NAA40, PRR12, LRRN1, PUDP, DOK7, CYB5R4, ASB10, VCPKMT, RRAGD, TDG, THAP2, NOA1, CBX3, OPRK1, HES7, ZNF440, HECTD3, SRPRB, PARP10, PRPS2, ZNF550, TRAIP, TBL1XR1, OXNAD1, SPOCK3,
FKTN, SPDYE1, PUM1, PRSS53, TAF1C, LBH, RND2, KRTAP24-1, TTC21A, EFNB3, TNNI3K, RNASE11, CALHM6, BPI, CKB, S100A4, POMK, HAUS6, MYL5, VPS36, GRWD1, CAMK2N1, CD82, KIF16B, TNK1,
ARL8B, NUCB1, PGAP1, SLC24A2, HSD17B11, H3C6, ICA1L, ZNF557, RASSF1, DDI1, PDLIM5, NEU1, CARS2, WDCP, CRTAM, PIF1, ZFYVE26, ANAPC10, CALM2, STK26, SERPINB12, PCNX1, TRPC6, NFYC, BRF1,
GIPC3, ARHGEF25, TAPT1, CCDC88C, KIAA0586, FLOT2, CHMP3, EPX, DNAH17, LARP6, CIPC, HSD17B6, ACTA2, NUP93, UTRN, TMEM192, KIAA1217, UBXN4, RAB4B, GNAI3, H4C6, ATAT1, DNAJB8, UQCR11, LONRF2,
ARHGAP19, KIFBP, ZNF18, CEP162, CT47A3, MBD3, FIZ1, PTTG1IP, DNAAF4, CYP4Z1, COG7, FAT3, PPP6C, CNPY2, C3AR1, NTHL1, KLF3, H2AC7, MYOZ1, YPEL3, SCGN, ZNF777, CAT, SLC1A3, NMRK1,
ABCA8, FOS, TMEM187, RRN3, EHBP1L1, RNASEH2C, PRKCQ, MUC20, CCL14, MYL11, TDRP, OBSL1, SH3BP5, PTBP3, MMRN2, ADGRF4, ZC2HC1B, KIAA0319, RAD9A, S100A14, BST1, SELL, AGPAT2, SLC41A2, RPS6KC1,
KCNJ16, APOL1, BRD10, HMGB2, SENP1, CASP5, OR2AE1, BAZ2A, JAKMIP2, SMYD3, UHRF2, ISLR, ITM2C, CATSPERB, FBXO38, SLC38A10, RPS4Y1, COQ5, MTHFR, MT1M, FKBP10, FAM3B, PIK3C2A, PRR14L, MUC16,
SLC22A6, C9JKK2, MINDY2, DPCD, ZNF296, ELAVL2, PARP3, FAM217B, NUDT21, APLP2, NPAS2, IL9R, ABHD16B, RAD54B, INSYN1, SNX2, FAM171A2, TRIM16, NAT10, HSPA9, SETD3, PDHA1, AFG2A, METTL14, RNF43,
ENO2, IFT140, MRPL27, NRAP, LIMCH1, PCDH7, SKIC8, SERPINH1, SPATA31F1, CMIP, USP29, KCNIP2, ATRAID, HAS1, NDUFB10, TDRD7, TRPC1, PCYOX1L, BRCA1, ZNF197, KLF16, RPS15A, F7, MRPL2, NPNT,
WFDC6, PIGU, PLOD3, ZNF747, CYP17A1, ZSCAN22, SNTB2, MRTFB, MKNK2, KCNA1, ZBTB48, OR52D1, CTXN1, ARHGEF7, PPP1R10, NCK1, GADD45A, GPKOW, DGKA, ASTL, SIAH1, LYSET, DSC2, ZNF529, ERI2,
ALOX12B, ZNF439, FOSL1, ANKMY2, MYH9, C11orf65, PITPNC1, PGBD4, CRAT, L1TD1, FGD5, TRO, ANKRD55, TRIM28, MC5R, RPL36A, PPIE, SPMIP4, UNC45B, TENM3, ZKSCAN2, ZCCHC24, R3HCC1, PTPN13, NPY,
NLRP3, TEKT2, CCDC50, BCL2L11, PON3, NDC80, THSD7A, COX8C, USP26, TMEM216, AMHR2, RPS16, MATCAP2, KLHL36, HRAS, UFSP2, KCNJ2, ZNF321P, MRPS17, FUCA1, GADL1, ESS2, KLK10, RBFOX3, FBXL22,
BRINP3, RPL10, DLGAP4, CHRFAM7A, KRT16, DCAKD, PRELID1, PDCD6IP, CTCF, TTBK1, DLEC1, ZBTB14, ELP3, SEMA3E, ACTR3B, RBM11, TMEM233, MAP7D3, PTF1A, COL5A2, ZNF638, ANKRD27, ATP6V1B1, KRT33B, ERLIN2,
RYBP, KRT34, CLEC18C, BIRC2, HDGFL1, JAZF1, SNX29P2, ENPEP, CALML4, ZNF8, GLUD1, SERPINB7, TBC1D21, OMD, FAM78B, RANBP10, PSIP1, PPT2, ACSL1, OSBPL1A, SLC34A1, WDR88, TNNI2, BICD2, KASH5,
F11R, MMP7, OAT, DCUN1D1, CYB5B, APBB1, ZNF273, FKRP, VPS13C, NANOS3, RBMXL2, NPSR1, TAF2, KLF8, RBM41, TEX26, TTC32, SEC61A2, KLK6, C21orf58, UBA2, ZBTB2, ERG28, SPAG7, C8G,
MARF1, EBF3, VEGFD, PRR25, GFOD1, YWHAG, IGIP, CPE, TWIST2, NBR1, AARS2, NACAD, PHYHIP, DUSP19, FKBP2, ZNF292, RBMY1J, PLAAT3, RNF123, ALG9, PTPRQ, VPS72, RAB3D, AKAP12, RIC8A,
GDF10, KPRP, STXBP6, BAZ1B, RCAN2, PLEKHA6, SORBS2, VEGFA, ZNF792, ZNF587, UBE4B, CD40, C18ORF21, LGALS4, LIMA1, LYPLA2, KDM8, DNASE1L2, ATP5F1EP2, ICAM3, C8B, AGAP7P, TRPV2, DAD1, PSMA7,
STX5, ZNF674, PBX3, CACUL1, FYN, CYTH3, ENTREP3, PHKA2, NOTUM, SLC22A5, JMJD4, TRPM2, GAGE12F, CD68, FILIP1, C5orf15, OTUD7B, ZIK1, SLC25A15, HTRA3, FXYD2, HAPSTR1, NXPE2, LAGE3, LCLAT1,
TEC, CYP27B1, CEP112, CDIN1, GBP3, DENR, HNRNPCL1, KDM5B, SACK1A, TCTA, ECHDC3, ATP23, RANBP3L, IFNK, EML2, PNO1, UBQLNL, PDCD2L, GABBR1, DSP, SLC9A2, VIM, GEMIN2, CASKIN2, TACR2,
NOS1AP, LUZP1, RPL34, C8orf48, NSUN6, HMGCL, MSMB, MED12, MRPS35, ALG3, FMC1, CABS1, CILP, ZNF319, MOCS1, PSME4, IFI35, CCM2, CLNS1A, SHROOM2, INTS6, SLC38A9, GOLGA8B, DRD4, FAM169A,
ZNF630, KLRB1, SMARCAL1, IPMK, ZNF729, JPH3, DDIAS, ZNF786, ORAI1, LIMD1, SOX3, SLC60A1, VPS33A, AMIGO2, CMTR2, ADAM19, SAGE1, PAEP, MPRIP, CPXM2, LPIN2, OAS3, PDK3, POLR2A, DUT,
TRIM50, KBTBD3, CXCL17, SLC22A4, ULK2, OMA1, OR5A1, ZNRF2, SMDT1, STAR, SLC25A31, NEK10, NTRK3, SURF1, FAM120C, GABARAPL3, CH25H, SYN3, AFTPH, ICAM2, TNRC18, MMP28, EDDM3B, KNOP1, HEXIM1,
FMN1, RHOJ, MSANTD2, TTC13, BATF3, ZNF470, MFAP5, TIGAR, NEIL1, ZNF670, KIF3C, PML, UQCRC1, OGDHL, CUEDC1, ZEB1, VWCE, CXorf38, CPA4, SINHCAF, BCHE, GOLGA1, ASTN1, GYS2, MEGF11,
ATP5MC1, ZBTB16, IMPA2, ERICH5, FSHR, ETFDH, BRSK2, MARCHF5, USH1G, CCDC85A, IFT46, BRPF3, SPTSSA, RGS18, SMIM19, YIPF5, NUP133, ATP1A3, IL17RA, FOXC2, AKT2, FGF9, SHPK, CLEC18A, ZNF552,
FOXD4L1, SELENOH, CFLAR, PLK2, AEBP1, TEF, NIN, CHODL, RAB12, SLC35B2, MTCH2, GAGE1, MYO15A, DNAJC19, AP1S3, DCUN1D5, KIF7, HADHB, ZNF230, PTPA, KIF20A, SUSD3, SRPK2, PDC, PI16,
REXO1, USP38, CEACAM16, TTC12, ALG1, CSGALNACT2, COA5, MCM3AP, ZNF277, INTS9, ARSB, SPAG4, ZC3H11A, IFT54, DAPK3, BACH2, LYSMD4, CLPB, FNDC9, SMNDC1, KLHL12, SLC44A1, IGF2, NDUFA12, DDX53,
PRRC1, FBRS, DIRAS3, DMAC2, PRPF39, DCAF12L2, OTULIN, PAPOLB, C9orf43, RHOU, MYCBP, ETV4, SMCO2, APOC3, MYO16, CDC14B, FAM218A, NLRP5, PDPK1, LATS2, SPMAP1, LMX1B, GALK2, GPR158, TIPIN,
FARS2, RNLS, ELL, LCK, NRCAM, FHIP1B, UBE2NL, TC2N, RAI1, CAPN3, EXO5, TLR9, EPHX3, FAM78A, SLC9A6, WDR46, SLC7A6OS, DNAJC21, SSU72, SATB1, GZMK, YOD1, RAP2B, GBE1, ZNF222,
RASSF3, GPAT4, CNTN1, PTP4A2, SMOX, RTN4RL2, F2RL2, HAP1, COLCA1, KLF13, PLA2R1, STMN3, ZNF623, TRPV3, IKZF2, IHO1, MOS, GHR, DNASE1L3, PALB2, H4C16, SERF1A, FRAS1, UBXN2B, SHLD1,
AMOTL2, B3GNT6, EIF2AK1, TRIM17, LGALS1, KIF21A, SFXN4, GALNT16, AMY2A, BSX, CLK3, CEP295, ATP2B2, TM2D1, PELI1, USP49, TMEM97, BCLAF3, SLC25A43, ATP6V0A4, SULT2A1, MEIS2, BDH1, CTIF, TRIB1,
PP2D1, WBP11, GNG7, NCKAP1, LAP3, TDRKH, COA6, CACYBP, KRT10, ADAMTSL3, SLC15A1, FLRT2, MED21, MRPL46, RGS7BP, GHITM, GAMT, SAG, ADAMDEC1, PPP1R3B, JAG2, ZNF836, PLEK, INTS5, SYCE2,
P4HA1, PSMA4, CELA2B, DYNLRB1, COLEC12, MANBA, LETMD1, CCN2, CDKN1A, KPLCE, CDK17, SSX2B, CDX1, AMER2, TOP3B, TMEM44, IST1, HAUS4, SPATA31H1, CNEP1R1, POLR3F, B3GALNT1, SET, TEX9, PRDM1,
LCA5L, ATG16L1, PSMB10, TOM1, ATP5PF, CCNH, LYSMD1, HSDL1, MLXIPL, C3, BOLA2B, RPL39L, FRMPD1, ABTB1, SELE, RGS2, WAS, SELENOS, CDKL5, AKAP1, TSPY8, TUSC3, ZNF562, NWD2, ADAD1,
KIF26B, COLGALT2, L3MBTL1, HMCN2, PIGX, RB1CC1, NELFB, ENTPD7, LRRC14, MOV10L1, CINP, MT1F, USP4, PHF14, FXN, LIMK1, KCNK2, RPS24, GAL3ST4, PEX14, SCRT1, NGF, TMEM61, LRR1, GPR83,
CDR2L, WDR19, GAK, PPP2CA, PIP5K1B, MEGF8, PRSS12, CTSA, URAD, VCF1, EEFSEC, TAPBPL, S100A11, ARFGAP2, FAAH, DNLZ, ZNF697, LRRC2, XYLB, RGL2, ATP11B, CEBPG, LYAR, TBX18, LRRC61,
TOMM34, TSC2, CDCA3, AMBP, PIGN, NAA30, FAM162A, SCP2D1-AS1, EMX2, TNXB, WDR62, TSPAN14, RPS20, FBXO24, NME7, ATG5, TP53I3, KRT37, SLC7A2, LYVE1, CD34, LMBR1, CCDC171, ALDOB, MGAT4A,
HPGD, ZNF646, AHCY, FAM177A1, POLK, TRAM1, SBNO1, EPHX4, SHC3, ZFP69, CDC6, DUSP7, TMT1A, AMER3, STARD10, MAP3K2, GFPT1, LINC01549, TUSC2, EAPP, SDR39U1, SHROOM3, UBALD1, GPD2, MVP,
CBLB, KCNE3, BRAP, SAMD4B, KCNV2, GAGE12I, F8WDT6, IL4I1, EIF1AD, DUS1L, RHOXF2, GCLM, CCDC158, RAD51D, PSMC2, IL15RA, CHI3L1, Q9H3C3, ANKRD35, PMEL, NADSYN1, HSPA1A, CDH17, ZNF200, SLC37A1,
SYNDIG1, PXDC1, POLD2, FAT1, SIRPB1, ZSCAN1, ARNT, RPL38, POT1, TOR4A, MLLT3, PDLIM7, NPR2, CAMKMT, DHX29, FAM234A, GGT1, NR2F6, BTN3A3, CASTOR1, TRADD, IRAG2, GCG, SENP6, RAMAC,
AOC3, ACAT1, BCL6B, PPP1R11, RFX4, PLA2G3, OR2A7, ENAH, TIMP4, AQP7, CCDC91, AFF3, HOXA3, BUB1B, TCP10L, RNF212, DNTTIP2, FOXC1, PREPL, MCU, FASTK, FZD3, ATMIN, POLR3C, B4GALT5,
ANXA7, FCGR3B, MGA, GNB5, MAFG, ELOVL7, VCX, URB1, CFAP61, AMZ1, SRARP, DOT1L, PAGE1, MRPL4, KRT24, SACK1G, MSGN1, LOC100506127, ACAT2, FBXL14, YPEL1, RFX2, SBNO2, MDH1B, EPB42,
CYP3A5, MOSPD1, NYAP2, CSNK2A2, BLVRB, C2orf68, CALM1, ZMYM2, APRG1, HACD2, UBB, TSHZ1, ID4, E2F6, HCST, GALNT11, CYB5R1, CFDP1, DGUOK, UACA, NECAP1, ANKRD36, MMP14, PLIN3, XRCC6,
SNAP91, VOPP1, AK9, CACNA1I, RANGRF, ROPN1B, DDX1, ZBED1, TAFA5, TRIP4, GMEB1, CISH, FZD6, CCDC70, SERPINA6, WDR44, KLHDC10, BTG3, IAPP, NF2, EDRF1, RABEP2, OR1S2, B3GAT1, HIGD2A,
CAPN13, PPCS, PDGFA, RPL7L1, ALAS1, DHX36, CNTN4, SUN1, GPX6, PTPN4, ZNF660, UMPS, SPATA19, RTL10, AIMP2, ATP6V1A, COLGALT1, CD3E, COX6C, RPL28, XDH, MPL, SLC34A2, IRAG1, PIK3IP1,
ZNF627, YBX2, ITGB8, ITGAX, HS3ST1, ADSS1, FCSK, SDHAF2, FPR3, CARINH, OR51A4, RDX, PTK6, MCF2L, ARHGAP24, PCMTD1, TUFT1, PRKD1, VMO1, MAD1L1, NR2F1, POLR2D, GUCY1A1, CNPY4, LIPH,
HMOX1, CD248, WDR13, SEPTIN7, ITPR3, KLF15, CASTOR3P, FAM168B, HOXD3, EPN3, MKLN1, ATP2B3, CLGN, CBY2, MYLK4, LRCH1, IFI16, ZNFX1, STX11, VCX3B, WIPI2, CT83, CCNI2, SLC3A1, PTGER2,
FLT3, CD163, SEMA4B, NID2, ITPKB, GLI1, PDPN, HERC5, VANGL2, PLGLB1, METTL4, PITRM1, ZNF219, GATAD1, PHF21B, GPR52, NUBP1, NRBP2, ZBTB41, SEZ6, HMGB3, TIMP3, MARCHF7, DNA2, GRIA3,
UBR1, HMBOX1, RSPO1, RPS8, RPL37A, KIF2C, FRMD7, COL25A1, TECPR2, DTWD2, ERO1B, CCND3, PUS7, HACE1, WBP2NL, GTF2I, FLVCR1, MOGAT1, ARHGAP39, WNK1, PRSS55, NIF3L1, MBOAT7, LMAN1, ZER1,
ZNF808, TNFRSF10D, MSI1, TMEM176A, TSKS, PRMT6, EMC6, AJAP1, CHST15, AACS, SRSF7, PARD6B, GOLGA6D, GK, HNRNPH1, MRPL34, MOAP1, EFNA2, ZNF354B, ARRDC3, AK8, APOBEC3G, PHACTR3, CPT1C, IL17RD,
INSL4, FDFT1, NIPSNAP2, CHD1L, MTHFSD, SLC16A14, ZNF112, CT47A5, ITSN2, CAB39L, FKSG49, EMILIN1, NR3C2, SPATS2L, STUB1, C15orf40, ANKFY1, CNBD1, INTS2, SMARCE1, VWF, ADAMTS1, PCDH19, CAMK1D, FAM89A,
TUBB8, KIF3B, USP32, SAMTOR, WDR49, ENGASE, WDR12, TRPV1, SHISA9, MRPS10, TSR1, ZNF511, CALB1, EN1, NPRL3, THUMPD2, ALOX5AP, EVC2, RBM44, SPAG8, LY6K, FCER1G, TBC1D30, SPECC1, DIS3,
LRRC75B, PPM1J, NHSL3, CYB561D2, CORO1B, LRRC37A2, LCN2, BUD23, RPS21, STX4, COL4A4, APOF, ZCCHC17, CUTC, QTRT2, ATP5F1D, SULT1A1, CHMP4B, STAT4, OAZ1, NDUFB4, SMCO4, ACAN, COTL1, GSTT2B

Gene set: Ovary
